Transcription factor: TBX21 (T-box transcription factor 21)
Species: Homo sapiens
Database: ChEA3 tissue library, osteoblast
Content: genes co-expressed with the factor in samples of this tissue

Co-expressed genes (300):
C12orf42, SPATA31A3, CLEC9A, SGCA, JAKMIP1, ELMOD1, PRRT4, KLK8, BTNL3, CXorf65, NNAT, CKB, MYO3A, SLN, NRAP, ACTA1, TCF15, MATK, BEND4, MEGF10, HEY1, FXYD6, LHX6, TNNT3, NES,
KCNH2, PAX7, MEIOB, TP73, F13A1, ACTC1, SOX21, CDH15, MYL2, CHRND, IRS4, SHD, AC006548.26, AC073464.11, AP000362.1, CASP1P1, CH17-60O17.1, CH17-60O17.4, CTD-2272G21.1, CTD-2526L21.2, CTD-2587H24.4, CTD-2651B20.2, CYP4F32P, DUX4L10, DUX4L11,
DUX4L14, DUX4L15, ENSAP3, FAM8A3P, FGFR1OP2P1, GAGE12C, GAGE12D, GKN3P, HBZ, HMGB1P29, IGHV3-79, IGLV3-29, IGLV7-46, KRTAP8-2P, MAGEB2, MGAT2P1, MRPL50P1, MTCO2P4, MYCLP2, NCOR1P3, OR8S21P, PPP1R2P5, RP11-1149M3.2, RP11-130N24.2, RP11-16F15.4,
RP11-179A10.3, RP11-197B12.1, RP11-294C11.11, RP11-300I6.5, RP11-366M4.14, RP11-408E5.4, RP11-432M8.19, RP11-544M22.3, RP11-636N17.1, RP11-983G14.2, RP4-607J2.1, RPL7P3, RPP40P2, SSR1P2, TRBV12-2, TRIM43CP, UGT1A5, UNCX, USP17L12, USP17L21, VDAC1P12, VN1R91P, IGHV3-42, LA16C-349E11.1, PPP1R26P3,
RP1-66C13.4, RP11-294C11.3, TRIM51BP, MYOD1, GATA5, VGLL2, TAC3, RP6-24A23.6, RAPSN, MYF5, OR10R3P, WT1, TNNI1, NCAPGP2, C6orf15, RP11-320N7.1, MEPE, BECN2, UTF1, AC006022.4, AF238380.8, FAM166AP1, FGF4, FIGLA, IL6RP1,
MS4A13, OR7E83P, RP11-230C9.1, RP5-1100H13.3, RP5-831C21.1, SPIC, TRIM49D1, YY1P1, RP11-415I12.2, MYOG, RP1-302G2.5, XAGE1A, GPR179, MYH7, MYMK, DUSP13B, MYBPC1, CIR1P2, L1CAM, ELAVL2, BPIFA1, LBX1, POU4F1, MYL1, NPY5R,
ASB5, NKX2-1, PAGE2, ADGRA1, GABRA3, MAGEB6, HOXB8, CDX2, SMYD1, NOP56P2, SOX8, KLHL41, KCNQ2, MYO18B, ALPK3, MSTN, FNDC5, CHRNA1, HOXB6, AVPR2, NGFR, FITM1, PRAME, WNT3A, OR2W3,
VASH2, MMP9, MNX1, CKM, RP11-775A1.2, HOXB5, FLT4, HS3ST5, NKX2-4, CAMKV, EPHA7, CT45A10, RP11-723C11.2, UTS2R, XIRP2, TNNC1, TNNT2, DUSP9, SFRP5, SAGE1, CA2, KLHL40, MPO, CENPF, SP9,
HOOK1, CAV3, SBK2, PRSS3P4, DUX4L13, GH2, IGHVII-65-1, HOXB9, HAND1, RP11-551L14.8, FOXD3, MYL11, MB, CBFA2T3, TNFRSF13C, GZMB, PRR35, MYCL, CIT, HMX1, GATA4, CHRNA4, SOST, HOXB3, MKI67,
GALNT13, ARPP21, ACTB, CBX5, MYBPH, RBFOX1, MAPK15, MAGEA2, GOLGA7B, TESC, LAD1, FAM90A28P, MAGEA1, ADGRG6, LTK, HJV, JPH1, MYF6, ILF3, PAGE5, NEURL1B, SFTA3, AMH, LMNB1, MGAT5B,
MUSK, IGFBPL1, ADCYAP1R1, CHRNG, GATM, AC079987.2, RP13-26D14.2, FAM163B, CENPIP1, PLK4, FOLR1, ARHGAP4, IQGAP3, NKAIN4, ASPM, TRGV2, MMD2, OLIG2, TICRR, DLL1, PRF1, BSN, TOP2A, RP11-707E21.1, ANLN,
MAGEA4, TRIM58, BCAN, LHX1, COL2A1, ERLEC1P1, PRPH, NOS3, SLF2, KRT8P32, EN2, PITX3, CEP152, DOK7, COX6A2, SMC3, FGFR4, NCAPG2, RASGRF1, KCNJ4, RTN4R, GNAZ, GABRQ, KIF14, NUCKS1
